Disease: familial adenomatous polyposis 2
Species: Homo sapiens
Database: GenCC gene-disease validity submissions
Identifier: MONDO:0012041

Genes (1):
- MUTYH (mutY DNA glycosylase): definitive (autosomal recessive, ClinGen) PMID:11801590 PMID:11818965; strong (autosomal recessive, Genomics England PanelApp); strong (autosomal recessive, Labcorp Genetics (formerly Invitae)) PMID:107219 PMID:10498741; supportive (autosomal dominant, Orphanet) PMID:17489848; 1 more
